Organism: Homo sapiens
Source: Harmonizome dataset GWASdb SNP-Phenotype Associations
Set type: phenotype
Association: gene-phenotype associations by manual GWAS curation
Measurement: genetic association by data aggregation from genome-wide association and other genetic association studies

Genes (54):
- MYRF (myelin regulatory factor)
- FADS1 (fatty acid desaturase 1)
- SYK (spleen associated tyrosine kinase)
- RASGRF2 (Ras protein specific guanine nucleotide releasing factor 2)
- FADS2 (fatty acid desaturase 2)
- SLC8A1 (solute carrier family 8 member A1)
- NALCN (sodium leak channel, non-selective)
- SPARC (secreted protein acidic and cysteine rich)
- USP13 (ubiquitin specific peptidase 13)
- ELOVL2 (ELOVL fatty acid elongase 2)
- GRIK2 (glutamate ionotropic receptor kainate type subunit 2)
- SETBP1 (SET binding protein 1)
- HRH4 (histamine receptor H4)
- RAB3IL1 (RAB3A interacting protein like 1)
- CSMD1 (CUB and Sushi multiple domains 1)
- AR (androgen receptor)
- KIF26B (kinesin family member 26B)
- MAP7 (microtubule associated protein 7)
- PRR11 (proline rich 11)
- RSPO3 (R-spondin 3)
- STK32B (serine/threonine kinase 32B)
- GABBR2 (gamma-aminobutyric acid type B receptor subunit 2)
- ADRA1A (adrenoceptor alpha 1A)
- ST3GAL1 (ST3 beta-galactoside alpha-2,3-sialyltransferase 1)
- NAV2 (neuron navigator 2)
- TMEM132D (transmembrane protein 132D)
- MACROD2 (mono-ADP ribosylhydrolase 2)
- CCDC6 (coiled-coil domain containing 6)
- SH3PXD2A (SH3 and PX domains 2A)
- QSOX1 (quiescin sulfhydryl oxidase 1)
- BAALC (BAALC binder of MAP3K1 and KLF4)
- SLIT2 (slit guidance ligand 2)
- PRKN (parkin RBR E3 ubiquitin protein ligase)
- PDE3A (phosphodiesterase 3A)
- ANKS1A (ankyrin repeat and sterile alpha motif domain containing 1A)
- EPB41L3 (erythrocyte membrane protein band 4.1 like 3)
- PDXDC1 (pyridoxal dependent decarboxylase domain containing 1)
- ZNF626 (zinc finger protein 626)
- TSBP1 (testis expressed basic protein 1)
- NPAS3 (neuronal PAS domain protein 3)
- PAK1 (p21 (RAC1) activated kinase 1)
- N4BP2 (NEDD4 binding protein 2)
- NEGR1 (neuronal growth regulator 1)
- HEPH (hephaestin)
- AKAP10 (A-kinase anchoring protein 10)
- SASS6 (SAS-6 centriolar assembly protein)
- CACNA1C (calcium voltage-gated channel subunit alpha1 C)
- EFL1 (elongation factor like GTPase 1)
- EPHB1 (EPH receptor B1)
- MGST2 (microsomal glutathione S-transferase 2)
- LOC643542
- LIPK (lipase family member K)
- EMSY (EMSY transcriptional repressor, BRCA2 interacting)
- EBF1 (EBF transcription factor 1)

Set: mental deterioration
Loss of previously present mental abilities, generally in adults. (Human Phenotype Ontology, HP_0001268)
Link: http://jjwanglab.org/gwasdb/gwasdb2/gwasdb2/go_trait/HP:0001268
